# MAP3K12 (mitogen-activated protein kinase kinase kinase 12)

Organism: Homo sapiens
Source: KEA3, STRING library
Content: functional partners from STRING

Associated proteins (436):
ANKRD45, ADRB1, MEMO1, VAMP4, SENP1, NTRK2, ZSWIM5, RHOC, METTL6, KHDRBS1, PLEC, FLNB, SOD1, DUSP9, SNCA, MAPK8, KCNB1, RAC2, SH3RF1, PPARG, CASP3, DUSP16, ERF, IP6K2, MCOLN1,
MTG2, RUMY3, FXYD1, RIPK3, RERG, PHLDA1, DUSP5, KIF2A, AFF4, JUN, SOD2, MAP3K5, POU2F3, NMNAT2, PIK3R4, A1BG-AS1, RHEB, KIF2C, UBA6, GALK2, CACNA1S, CAMSAP1, ITGB7, SENP5, DIABLO,
MYG1, TSHB, ATF3, SSH1, RIPK2, AVIL, NEK1, SQSTM1, FRA10AC1, RUMY1, LIPH, SPSB1, TRIM37, TAF1A, ULK2, UBE4B, MAPK6, PRSS12, GAS2, PLAG1, LARS1, BATF3, MYCBP2, ATP6V1C2, PDIK1L,
PTPN11, HARS2, BPGM, CKAP2L, DUSP7, USP34, IP6K1, GAS2L1, GSK3A, MAP4K4, HINFP, SPTBN5, NGF, ATF7, MAPK14, NMNAT1, RAPGEF5, EVA1B, EPPK1, FBXO45, PPFIA4, CLMN, ZNF516, PPP3CB, STK38,
LAMTOR3, TARS2, FBXO27, MAP3K10, ATF2, HSPA5, PPFIA2, HIVEP3, MAP2K2, ANKS1B, GAD1, STAG1, ATP5F1C, MTRF1L, CACNG1, EXO1, PIK3R2, GRIK2, SPRED2, SLFN12, PCSK1, MAPK8IP3, PAGE1, PSD2, IPMK,
MOS, SHROOM3, KIN, EIF4EBP2, AAAS, NRF1, SH2B2, POU4F2, TGM6, IFNG, PPIC, MAPK4, RAB38, MAP3K3, MBP, ETNK1, CACNA1H, PAK1, DUSP15, PCBP2, SPRYD3, RHOA, SLFN13, SLC9C2, IKBKE,
CACNA1C, CYCS, EIF4EBP1, SPTBN2, GAS2L2, DSCAM, ZNF740, MAP3K20, RIPK1, ABLIM3, E2F7, TNS2, BATF2, BATF, TMEM41A, AAK1, RUMY4, SPSB2, CCNG1, DIO3, STS, BAD, JDP2, RAC3, PCSK5,
DSCAML1, TXN2, SYNE1, HCFC1R1, NEK8, MAP3K1, CREB5, AGBL4, AKT1, NPDC1, ULK3, SOAT2, MAP2K7, RHOB, CMTM8, CKLF, RPS14, SENP3, ITPKB, DUSP6, RRAS2, KIF1A, MAP3K15, ZNF239, MAPK8IP1,
SYNGAP1, RUMY2, PARK7, CRIM1, CMPK1, PLEKHB1, HSP90AA1, PRKN, LIG4, ITK, SLC52A1, MKKS, CASP9, NDRG3, ADCK2, PIK3C2B, ADAMTSL1, DVL3, CACNG3, STK35, CAMTA2, DST, GTF2H1, CRKL, ACSL4,
MAP3K4, CDC42BPB, APAF1, MAPK10, PRR13, RAE1, MAP2K1, MAST1, MST1, KDM3A, DUSP10, RND2, TNF, CEBPA, AGO2, PRDX1, DDIT3, GTPBP10, RIOK3, ZZEF1, GAS2L3, RASD2, SEMA6B, PANK3, SLC61A1,
TMPO, ULK1, MAPK9, GADL1, MYC, EVPLL, GNG12, RB1, EGFR, MAPK15, RPRM, CD320, ELP1, CRK, FASLG, TRAF6, EVPL, BCL2L1, FOSL1, FADD, DHDDS, BCL2L11, FBXO17, MAP2K5, CAMSAP2,
MAPK12, TFDP1, MAP3K21, USH2A, MAP3K8, DUSP8, KIF24, FOSB, SOS2, CACNA1A, GLYR1, PPFIA1, MAPK1IP1L, BCL3, DUSP22, ATXN2L, G3BP2, NFASC, GTF2H3, LARS2, GSK3B, RAPGEF2, MACF1, PAK2, MAP1B,
CFLAR, DUSP1, RAC1, MAP4K2, PPL, DNAH3, SPSB3, PANO1, PPM1A, LRRK2, MTRF1, ANKS1A, PIK3C3, GSDMD, SPTBN4, PLS1, CREB1, MAP3K7, TNFRSF1A, SOWAHA, PTPN6, MGAM, MAP1A, BID, CSAD,
PTEN, MAP3K11, KIF2B, MAPKAPK5, VASP, MAP2K6, XIAP, MAPKAPK2, RASGRF1, ESS2, MAPK3, TGM2, MAPKAPK3, AGO1, SLFN11, FOS, IP6K3, PGAM5, SYNE2, METTL13, DLK1, TARS1, GAPDH, AHCTF1, MAP2K3,
MAP3K9, MAP7D2, ADAMTSL3, SPAG9, KLF11, SPTBN1, SPSB4, TNNI3K, MAP3K2, MRPL12, F8A1, STAG2, BTF3L4, DSP, SARM1, TP53, MLKL, ZBP1, B4GALT4, SLFN5, DVL2, ADCK1, CIPC, RNF7, SSU72,
CHL1, ZNF248, MAPK1, RBL2, CAMSAP3, CDC42, MAPK8IP2, TARS3, MAPK7, RAB32, NEFM, CEBPB, INS, ATOH7, BDNF, HMOX2, NRAS, MBIP, ESPL1, CACNG7, BCKDK, TAB1, RBL1, CACNA2D4, IMMP1L,
PPFIA3, USP24, SKP1, DUSP3, MAP2K4, SCRN3, TNFAIP8, PSD, MAPK11, MAP4K3, GADD45G, RBX1, METTL21C, F8A3, ZFPM2, CTNNB1, MAPT, FOSL2, TRA2A, DVL1, SENP2, HSPA1A, HRAS, RND1, STMN2,
PFDN5, SRC, RAD21, SLFN14, USP9X, FLNA, FHOD1, CASP8, SLC9A9, MON2, E2F6
